GO term: cellular response to hydroxyurea
Species: Bos taurus
Database: Gene Ontology annotations
Description: Any process that results in a change in state or activity of a cell (in terms of movement, secretion, enzyme production, gene expression, etc.) as a result of a hydroxyurea stimulus.
Identifier: GO:0072711
Synonyms: cellular response to HU
Parent terms: is a response to hydroxyurea; is a cellular response to nitrogen compound
Aspect: biological process
Evidence codes: IEA electronic annotation; ISS sequence or structural similarity

Genes annotated directly (2):
- RTF2 (replication termination factor 2): involved in, IEA; ISS
- DDI1 (DNA damage inducible 1 homolog 1): involved in, IEA; ISS

Genes annotated directly: involved in, IEA (4):
- ATRX (ATRX chromatin remodeler)
- BLM (BLM RecQ like helicase)
- DDI2 (DDI proteasomal shuttling factor 2)
- TIMELESS (timeless circadian regulator)
